Disease: Oculootofacial Dysplasia
Species: Homo sapiens
Database: Rat Genome Database disease ontology annotations
Identifier: DOID:9001156
Parent terms: is a imperforate anus; is a atrial heart septal defect; is a Craniofacial Abnormalities
Child terms with annotated genes: Burn-McKeown syndrome (1)
Evidence codes: IAGP association of genotype and phenotype

Genes annotated directly (1):
- TXNL4A (thioredoxin like 4A): IAGP from ClinVar PMID:25434003
